# Trachea

Organism: Rattus norvegicus
Source: miEAA, Published expressed tissue mature

microRNAs (279):
rno-miR-208a-5p rno-miR-221-3p rno-miR-193a-5p rno-miR-199a-3p rno-miR-30c-2-3p rno-miR-505-5p rno-miR-125a-3p rno-let-7b rno-miR-136-3p rno-miR-214-3p rno-miR-674-5p rno-miR-345-5p rno-miR-195-5p rno-miR-186-5p rno-miR-376b-3p rno-miR-29c-5p rno-miR-352 rno-miR-675-3p rno-miR-135a-5p rno-miR-324-3p rno-miR-382-3p rno-miR-376b-5p rno-miR-126a-5p rno-miR-1-5p rno-miR-194-5p
rno-miR-532-3p rno-miR-150-5p rno-miR-181b-5p rno-miR-466b-2-3p rno-miR-378a-5p rno-miR-30c-5p rno-miR-337-5p rno-miR-34b-5p rno-miR-9a-5p rno-miR-24-2-5p rno-miR-381-3p rno-miR-505-3p rno-miR-340-5p rno-miR-151-5p rno-miR-136-5p rno-miR-326-3p rno-miR-223-3p rno-miR-30b-3p rno-miR-26a-5p rno-miR-190a-5p rno-miR-541-5p rno-let-7f-5p rno-miR-181d-5p rno-miR-141-3p rno-miR-664-3p
rno-miR-361-5p rno-miR-132-3p rno-miR-188-5p rno-miR-598-3p rno-miR-211-5p rno-miR-15b-5p rno-miR-434-5p rno-miR-99b-5p rno-miR-181a-5p rno-miR-92b-3p rno-miR-99a-5p rno-miR-328a-3p rno-miR-211-3p rno-miR-487b-3p rno-miR-409a-3p rno-miR-202-3p rno-miR-106b-5p rno-miR-3588 rno-miR-126a-3p rno-miR-125b-5p rno-miR-301a-3p rno-miR-9a-3p rno-miR-466b-3p rno-miR-135b-5p rno-miR-421-3p
rno-miR-129-2-3p rno-miR-296-5p rno-miR-872-5p rno-miR-210-3p rno-miR-99a-3p rno-miR-139-5p rno-miR-23a-3p rno-miR-26b-5p rno-miR-212-3p rno-miR-30d-5p rno-miR-150-3p rno-miR-206-3p rno-miR-218a-5p rno-miR-1188-3p rno-miR-672-5p rno-miR-30a-5p rno-miR-133b-3p rno-let-7d-3p rno-miR-431 rno-miR-455-3p rno-miR-33-5p rno-miR-127-5p rno-miR-328a-5p rno-miR-25-3p rno-miR-652-3p
rno-miR-483-3p rno-miR-10b-5p rno-miR-425-5p rno-miR-140-5p rno-miR-133a-5p rno-miR-1249 rno-let-7a-1-3p rno-miR-329-3p rno-miR-30b-5p rno-let-7b-3p rno-miR-190a-3p rno-miR-375-3p rno-miR-31a-5p rno-miR-347 rno-let-7i rno-miR-342-3p rno-miR-98-5p rno-miR-130a-3p rno-miR-19a-3p rno-miR-29a-3p rno-miR-411-5p rno-miR-27b-3p rno-miR-200a-5p rno-miR-92a-3p rno-miR-377-3p
rno-miR-320-3p rno-miR-24-3p rno-miR-449a-5p rno-miR-22-5p rno-miR-129-1-3p rno-miR-1949 rno-miR-145-5p rno-miR-3559-5p rno-miR-494-3p rno-miR-503-5p rno-miR-22-3p rno-miR-674-3p rno-miR-374-5p rno-miR-96-5p rno-miR-7a-5p rno-miR-451-5p rno-miR-154-3p rno-miR-497-5p rno-miR-31a-3p rno-miR-23b-3p rno-miR-499-5p rno-miR-872-3p rno-miR-16-5p rno-miR-128-3p rno-miR-496-3p
rno-miR-154-5p rno-miR-1224 rno-miR-142-5p rno-miR-181c-5p rno-miR-511-3p rno-miR-3547 rno-miR-20a-5p rno-miR-193a-3p rno-miR-3544 rno-miR-133a-3p rno-miR-331-3p rno-miR-181a-1-3p rno-miR-369-5p rno-miR-101a-3p rno-miR-500-3p rno-miR-702-3p rno-miR-10a-5p rno-miR-337-3p rno-miR-224-5p rno-miR-1-3p rno-miR-3584-5p rno-miR-423-5p rno-miR-327 rno-miR-139-3p rno-miR-140-3p
rno-miR-539-5p rno-miR-667-3p rno-let-7c-5p rno-miR-582-3p rno-miR-130b-3p rno-miR-30e-3p rno-let-7a-5p rno-miR-182 rno-miR-191a-3p rno-miR-532-5p rno-miR-30e-5p rno-miR-582-5p rno-miR-379-3p rno-miR-299a-5p rno-miR-378a-3p rno-miR-103-3p rno-miR-335 rno-miR-21-5p rno-miR-30a-3p rno-miR-101b-3p rno-miR-93-5p rno-miR-222-3p rno-miR-322-5p rno-miR-107-3p rno-miR-365-3p
rno-miR-127-3p rno-miR-495 rno-miR-185-5p rno-miR-142-3p rno-miR-455-5p rno-miR-324-5p rno-miR-483-5p rno-miR-3549 rno-miR-322-3p rno-miR-34c-5p rno-miR-205 rno-miR-146a-5p rno-miR-200a-3p rno-miR-32-5p rno-miR-3085 rno-let-7e rno-miR-125a-5p rno-miR-434-3p rno-miR-383-5p rno-miR-200b-5p rno-miR-376c-3p rno-miR-652-5p rno-miR-219a-5p rno-miR-542-5p rno-miR-27a-3p
rno-miR-200c-3p rno-miR-300-3p rno-miR-10a-3p rno-miR-379-5p rno-miR-490-3p rno-miR-299b-3p rno-miR-3562 rno-miR-100-5p rno-miR-340-3p rno-let-7d rno-miR-341 rno-miR-362-3p rno-miR-200b-3p rno-miR-411-3p rno-miR-410-3p rno-miR-3593-3p rno-miR-484 rno-miR-3573-3p rno-miR-362-5p rno-miR-338-3p rno-miR-17-5p rno-miR-152-3p rno-miR-34c-3p rno-miR-382-5p rno-miR-363-3p
rno-let-7c-1-3p rno-miR-7a-1-3p rno-miR-34b-3p rno-miR-192-5p rno-miR-429 rno-miR-29c-3p rno-miR-143-5p rno-miR-2985 rno-miR-19b-3p rno-miR-450a-5p rno-miR-203a-3p rno-miR-146b-5p rno-miR-143-3p rno-miR-466b-5p rno-miR-28-5p rno-miR-18a-5p rno-miR-153-3p rno-miR-290 rno-miR-199a-5p rno-miR-29a-5p rno-miR-29b-3p rno-miR-183-5p rno-miR-34a-5p rno-miR-148b-3p rno-miR-370-3p
rno-miR-20b-5p rno-miR-204-5p rno-miR-542-3p rno-miR-376a-3p
